Relations of Homo sapiens GUCY1B2 in curated interaction databases, through Pathway Commons

GUCY1B2 interacts with H2BC9 (IntAct) [PMID 30021884]; TSG101 (IntAct) [PMID 35044719].